Organism: Homo sapiens
Source: Enrichr library PFOCR Pathways 2023
Set type: genes read from a pathway figure of a published paper
Resource: https://pfocr.wikipathways.org/

Genes (36):
- ATM (ATM serine/threonine kinase)
- ATR (ATR checkpoint kinase)
- BRAF (B-Raf proto-oncogene, serine/threonine kinase)
- CARD11 (caspase recruitment domain family member 11)
- CCND1 (cyclin D1)
- CDK4 (cyclin dependent kinase 4)
- CDK6 (cyclin dependent kinase 6)
- CDKN2A (cyclin dependent kinase inhibitor 2A)
- CDKN2B (cyclin dependent kinase inhibitor 2B)
- CREBBP (CREB binding lysine acetyltransferase)
- EGFR (epidermal growth factor receptor)
- EP300 (EP300 lysine acetyltransferase)
- ERBB4 (erb-b2 receptor tyrosine kinase 4)
- FGFR3 (fibroblast growth factor receptor 3)
- HGF (hepatocyte growth factor)
- HRAS (HRas proto-oncogene, GTPase)
- KIT (KIT proto-oncogene, receptor tyrosine kinase)
- KRAS (KRas proto-oncogene, GTPase)
- MET (MET proto-oncogene, receptor tyrosine kinase)
- MTOR (mechanistic target of rapamycin kinase)
- MYC (MYC proto-oncogene, bHLH transcription factor)
- NF1 (neurofibromin 1)
- NF2 (NF2, moesin-ezrin-radixin like (MERLIN) tumor suppressor)
- NFKBIA (NFKB inhibitor alpha)
- NOTCH1 (notch receptor 1)
- NOTCH2 (notch receptor 2)
- NOTCH4 (notch receptor 4)
- PIK3CA (phosphatidylinositol-4,5-bisphosphate 3-kinase catalytic subunit alpha)
- PTEN (phosphatase and tensin homolog)
- RASAL3 (RAS protein activator like 3)
- RB1 (RB transcriptional corepressor 1)
- RIPK4 (receptor interacting serine/threonine kinase 4)
- STK11 (serine/threonine kinase 11)
- TP53 (tumor protein p53)
- TP63 (tumor protein p63)
- TRP63

Gene list: PMC4359951 F3
Study: PMC4359951
